# Fcgamma receptor (FCGR) dependent phagocytosis

Organism: Rattus norvegicus
Source: Reactome, Enrichment Map gene sets
Note: members projected from human orthologs

Genes (168):
AABR07034730.2, AABR07060971.1, AABR07061001.1, AABR07065782.1, AABR07065808.1, AABR07065812.2, AABR07065813.1, Abi1, Abi2, Abl1, Actb, Actg1, Actr2, Actr3, Arpc1a, Arpc1b, Arpc2, Arpc3, Arpc4, Arpc5, Baiap2, Brk1, Btk, Cd247, Cd3g,
Cdc42, Crk, Cyfip1, Cyfip2, Elmo1, Elmo2, ENSRNOG00000062324, ENSRNOG00000062682, ENSRNOG00000062762, ENSRNOG00000062853, ENSRNOG00000062915, ENSRNOG00000062976, ENSRNOG00000063148, ENSRNOG00000063329, ENSRNOG00000063340, ENSRNOG00000063341, ENSRNOG00000063422, ENSRNOG00000063550, ENSRNOG00000063572, ENSRNOG00000063707, ENSRNOG00000063791, ENSRNOG00000064041, ENSRNOG00000064061, ENSRNOG00000064085, ENSRNOG00000064245,
ENSRNOG00000064481, ENSRNOG00000064582, ENSRNOG00000065160, ENSRNOG00000065181, ENSRNOG00000065237, ENSRNOG00000065406, ENSRNOG00000065564, ENSRNOG00000065629, ENSRNOG00000065670, ENSRNOG00000065675, ENSRNOG00000065690, ENSRNOG00000065855, ENSRNOG00000066010, ENSRNOG00000066072, ENSRNOG00000066203, ENSRNOG00000066380, ENSRNOG00000066406, ENSRNOG00000066431, ENSRNOG00000066785, ENSRNOG00000066812, ENSRNOG00000066814, ENSRNOG00000066904, ENSRNOG00000066922, ENSRNOG00000066926, ENSRNOG00000066971,
ENSRNOG00000067010, ENSRNOG00000067025, ENSRNOG00000067233, ENSRNOG00000067273, ENSRNOG00000067516, ENSRNOG00000067603, ENSRNOG00000067643, ENSRNOG00000067679, ENSRNOG00000067883, ENSRNOG00000068055, ENSRNOG00000068059, ENSRNOG00000068381, ENSRNOG00000068499, ENSRNOG00000068847, ENSRNOG00000069193, ENSRNOG00000069427, ENSRNOG00000069491, ENSRNOG00000069766, ENSRNOG00000069828, ENSRNOG00000069901, ENSRNOG00000069940, ENSRNOG00000070091, ENSRNOG00000070192, ENSRNOG00000070244, ENSRNOG00000070247,
ENSRNOG00000070810, ENSRNOG00000070812, ENSRNOG00000070816, ENSRNOG00000070832, ENSRNOG00000070933, ENSRNOG00000071049, ENSRNOG00000071091, Fcgr1a, Fcgr2b, Fcgr3a, Fgr, Fyn, Grb2, Hck, Hsp90aa1, Hsp90ab1, Ighl4, Igkv2-112l1, Igkv8-30l1, Igkvl-ps6, Igkvl10, Igkvl12, Igkvl13, Iglc1, Igll1,
Limk1, Lyn, Mapk1, Mapk3, Myh9, Myo10, Myo1c, Myo5a, Myo9b, Nck1, Nckap1, Nckap1l, Nckipsd, Nf2, Pak1, Pik3ca, Pik3cb, Pik3r1, Pik3r2, Pla2g6, Plcg1, Plcg2, Pld1, Pld2, Pld3,
Pld4, Plpp4, Plpp5, Prkcd, Prkce, Ptk2, Rac1, Src, Syk, Vav1, Vav2, Vav3, Wasf1, Wasf2, Wasf3, Wipf1, Wipf3, Yes1

Identifier: R-RNO-2029480.1
